Organism: Homo sapiens
Source: Harmonizome dataset Allen Brain Atlas Adult Human Brain Tissue Gene Expression Profiles
Set type: tissue
Association: gene-tissue associations by differential expression of gene across tissues
Measurement: gene expression by microarray

High expression (105):
ATP6V0A1, TSPAN32, LOC728819, NPAS1, GJA10, CDRT15P3, ANKRD11, S100A9, ZNF575, TMEM250, HLF, DNAJC7, NPM3, LY6D, NUDT15, CDK11B, PPM1G, C2orf69, RPAP1, FRG1BP, PDZRN3, CYP1B1-AS1, RGL1, HAPLN3, PKIG,
ENSAP3, DSCAM, PYDC2, WRAP53, NRBF2, TAOK3, GAS1, HCCS, PNPLA7, ARL14EP, ATG16L2, SLU7, APH1A, BORCS8-MEF2B, CYP1A1, LEKR1, HSFX1, SPMIP3, DAGLA, EP400, FLJ42627, ADO, VMA21, SLC29A1, PEX14,
CTU2, FXYD7, ACTN3, MSL3B, ZNF512B, AREG, CHIT1, FGF12, CDC5L, PDIA5, GOLGA5, LCE5A, DPM1, ANKRD16, ZFTA, POLR3GL, TOMM22, ARHGAP33, CAMTA2, FTCD, PNLDC1, IER5, PCDHB7, KRT7, SETSIP,
ATP9B, GOLGA2P7, CAMTA1, PFAS, FMN2, RBM15B, PRDM11, ARPC5L, GDI2, UTP3, SEPTIN8, MIGA1, NOS2, LOC645181, HES6, STK16, CD244, TMEM244, WWC2-AS2, NUF2, PDE4C, PLEKHA5, TMEM132B, ING1, VPS37C,
FAM114A2, ATXN7L3, LOC100130264, FECH, CLPTM1L

Low expression (475):
WEE2-AS1 PTBP1 TRIM16L ETFBKMT TLR6 ADH4 NSUN7 CYSLTR2 SLC30A6 AOAH FBP1 C12orf60 RIOK2 FLJ38576 LOC728175 TP53 ZIK1 CD46 PCDHGC4 ALPI RNF217 RB1 POFUT1 CROT PLEKHA8P1
OMD GLYAT TXNRD3 PSMB4 HLCS LOC79160 DSE DYM RBM12B-AS1 CDC25A ARMH3 NBEAL1 UGT2B17 ZXDB GYG1 UTP20 LOC729409 ZBTB25 CCDC196 KRTAP19-2 SGMS2 UBE2E1 LINC00310 BMPR1A SNTB1
SPATA6L ADCYAP1R1 H2BC11 MAP3K1 PIK3CG IL1R1 SRSF6 SKIC3 ZNF484 CLCN5 HIPK3 ARHGAP30 LRRN4CL MYLK3 CDC73 AXDND1 MARCHF7 SUMF1 TDRP EZHIP DCAF17 KCTD21 OLIG3 COPG2 ARHGAP4
PGM5 NPVF SLED1 SWSAP1 ZNHIT1 MMP21 LOC284825 RAP1B LGALS13 ZSCAN20 QNG1 CASQ2 ZNF669 C1QTNF8 MARCHF8 LILRB2 CD44 CFAP47 HINT3 ZDHHC15 STT3B FHL5 H3C7 FLNA RABGAP1L
MTMR3 FLJ42393 OR6N2 ITGAV SYNRG MYO1A BCL2L13 TEKT3 FCGR2B VAMP8 CLEC17A ITGB3 LMAN1 ZNF555 AFDN SMTN CBL NUP43 DHRSX RALGPS2 GSTA3 LPIN1 MDM4 IKZF5 FSD2
YTHDF3 MANEA STXBP3 C10orf62 KIF24 RP2 PLP2 UBXN7 SOCS4 TOR1AIP2 RSPH14 ATL3 LINC00029 DEFB129 IKZF1 TAB2 ANGPT1 SLC2A3P1 SETMAR PODXL2 SNX18 PARN NPAS4 CLTRN GJD4
VEPH1 OTULINL CENPM STYX ACP6 OR6T1 FCF1 UBE3C SERPINA3 TXNDC15 CRNKL1 STK32B ZNF45 AK9 MAML2 QSER1 IHH MPZL1 SHBG SLC26A2 ZNF613 CLIP4 GMDS SLC25A51 ACY3
GDAP2 NFE2 CALD1 AK8 ETNK1 TLR3 TBC1D2B AP4E1 OPRM1 TICAM2 DDR2 CLEC1A PCDHGA1 NUP50 TSPAN2 RUNX1 CTTNBP2NL ACADSB CCN4 ZNF621 ZKSCAN8 COL3A1 KRT8P45 ZNF678 EOGT
C15orf62 KIF20B ABCA7 TMEM182 SGPP2 S100A3 F2RL2 LCOR ZNF561 ZNF81 MFSD8 OR2T34 ZNF699 EXOSC3 SLC39A9 ZNF623 DTNA IL36A TIPE2 NFATC2 LGALS9 LRRN2 PLEKHA4 MCCC2 FBXO42
CFAP68 NAT1 ANPEP SMG1P5 OR5T3 TGFBR1 TMEM255A H2AC17 HPD IL20RA HLA-DMA CD300A SCML2 ZNF790 C1QA MRE11 TFDP2 RASSF9 FAR1 TENM1 ITGAM OR2M2 NIBAN1 MMAA ZNF205-AS1
H3C10 SPICE1 CCDC116 KLHL6 ZSWIM5 SNAPC3 NT5C2 ADAMTS18 ZFP3 ZNF260 TMEM184A FXR1 TMEM220 NME8 DPH6 ZFAND3 LAPTM5 SEL1L2 THSD7B FANCD2 ZNF282 FIRRM ODR4 ADAM10 ZNF253
ADPRH RNF180 VIRMA GFAP MRC2 C8orf82 OGFRL1 CCNA2 FRS2 KLB ERI2 IL1B STRN TMTC3 SPG11 MIR17HG HFM1 BAGE4 LIMD1 FAAP20 ZNF367 MDM2 LINC02870 KPRP ZNF845
SDE2 CDKN1A LRRC37A6P HLA-DQA1 LRRC70 MYL4 CCL19 H2BC26 CPB1 GRWD1 CYP4F12 KLHL28 POU5F2 H2AC20 SLC1A7 BCL2L15 MPO PMCH KCNJ5 B3GNT5 RPN2 LOC100132147 SULT2B1 CA5A OR51A7
NET1 HPGDS H2BC9 ZNF92 RTTN PCDHGA4 PRKD3 APLNR IQGAP2 CSF2RA TRAPPC3L SPCS2 GBA3 LOC728100 CYBB PPP1R8 HNRNPK CCDC17 MS4A6A SGO2 ABCC4 MOB1A C14orf93 FLVCR1 SPDYE2
VPS13C PPP4R1 SGPP1 GPR148 HAND1 LNPEP SNRPEP4 YY1AP1 RPS27L BARX2 NR6A1 MORC1 KCNK17 IREB2 C1QTNF12 WTIP LATS1 SRY LINC00472 MICB OCLN OR7E91P OR6C76 SRSF10 DDX31
LYVE1 PNRC1 LUM OSCAR ACADVL ARHGAP15 NPB GPC3 NAA15 ZIC1 ZC2HC1C ATPSCKMT KRT19 MEIS3P1 PIMREG RIOK1 PODNL1 SLC30A2 ACE2 RNASE6 ZC3H14 MOB3A STMND1 SGPL1 C8orf58
MIER3 IL6ST CFAP300 TRDMT1 C12orf75 H3C4 PTPRU GNS ABCA4 ARHGEF35 KIAA0586 MYD88 GABRR1 CLDN23 STK33 PRIM2 UVSSA ZC3H12C PCDHGA9 SPARC LRRC46 SERPINB6 ASB10 LRRC36 FMO2
VGLL3 KRTAP5-4 PLIN1 SPATA13 CD74 PICALM AFDN-DT SLC30A5 SLC38A8 FBXL3 CHUK SLC46A3 SLC10A2 LINC00467 CYP39A1 TRIM39 XRCC5 KCTD12 TRIM21 DHRS4L2 ACOX1 ARHGAP22 ZNF740 ACTRT1 IMPG2
PIK3C2A BTNL9 ZNF442 SCARNA17 ZC3H12A KCNMB1 AP1G1 H2BC13 CLCN6 RBL1 LYPLAL1 LRPPRC AMACR UBE2J1 PYROXD1 RAB39A MPZL3 PPP1R3B TAF9B LOC100130256 CLCC1 CCDC15 ZNF441 SP140L ANKRD40CL

Set: occipito-temporal gyrus, right, superior bank of gyrus
